# NONHSAG010565

Organism: Homo sapiens
Source: miEAA, NPInter mature

microRNAs (64):
hsa-miR-335-3p, hsa-miR-106a-3p, hsa-miR-92a-1-5p, hsa-miR-374a-3p, hsa-miR-6884-5p, hsa-miR-6088, hsa-miR-27b-3p, hsa-miR-199a-5p, hsa-miR-320d, hsa-miR-493-5p, hsa-miR-363-5p, hsa-miR-328-3p, hsa-miR-224-5p, hsa-miR-429, hsa-miR-25-3p, hsa-miR-106b-3p, hsa-miR-96-5p, hsa-miR-196b-3p, hsa-miR-154-3p, hsa-miR-20b-3p, hsa-miR-3129-5p, hsa-miR-526b-3p, hsa-miR-374b-3p, hsa-miR-155-3p, hsa-miR-18a-3p,
hsa-miR-18b-5p, hsa-miR-199b-5p, hsa-miR-142-3p, hsa-miR-376b-3p, hsa-miR-377-3p, hsa-miR-186-3p, hsa-miR-4429, hsa-miR-135b-5p, hsa-miR-92b-3p, hsa-miR-6835-3p, hsa-miR-4770, hsa-miR-144-3p, hsa-miR-340-5p, hsa-miR-200c-3p, hsa-miR-5590-3p, hsa-miR-485-3p, hsa-miR-299-3p, hsa-miR-379-3p, hsa-miR-488-3p, hsa-miR-367-3p, hsa-miR-410-3p, hsa-miR-31-5p, hsa-miR-140-3p, hsa-miR-5688, hsa-miR-320b,
hsa-miR-1224-3p, hsa-miR-200b-5p, hsa-miR-3529-5p, hsa-miR-93-3p, hsa-miR-4735-5p, hsa-miR-376a-3p, hsa-miR-132-3p, hsa-miR-4782-5p, hsa-miR-182-3p, hsa-miR-212-5p, hsa-miR-143-3p, hsa-miR-495-3p, hsa-miR-320c, hsa-miR-519d-3p
